# familial focal epilepsy with variable foci 3

Organism: Rattus norvegicus
Source: Alliance of Genome Resources disease annotations
Evidence codes: IEA electronic annotation

A familial focal epilepsy with variable foci that has material basis in heterozygous mutation in the NPRL3 gene on chromosome 16p13.

Associated genes (1):
- Nprl3 (NPR3-like, GATOR1 complex subunit): implicated via orthology, IEA based on NPRL3 (Hsa), Nprl3 (Dme)

Identifier: DOID:0081423
Synonyms: FFEVF3; NPRL3-related condition
Parent terms: is a familial focal epilepsy with variable foci
